Organism: Homo sapiens
Source: Harmonizome
curated annotations of genes with molecular functions

MSH2, MSH3, MSH6 (guanine/thymine mispair binding; Interacting selectively and non-covalently with double-stranded DNA containing a G/T mispair. (Gene Ontology, GO_0032137))
DNMT3A, KMT2A (protein-cysteine methyltransferase activity)
UROD (uroporphyrinogen decarboxylase activity; Catalysis of the reaction: uroporphyrinogen-III = coproporphyrinogen + 4 CO2. (Gene Ontology, GO_0004853))
HPDL (4-hydroxymandelate synthase activity)
GC (calcidiol binding; Interacting selectively and non-covalently with calcidiol. (Gene Ontology, GO_1902118))
C1QBP, DFFA, DYNLL1 (deoxyribonuclease inhibitor activity)
OGA (beta-N-acetylglucosaminidase activity; Catalysis of the hydrolysis of terminal non-reducing N-acetyl-D-glucosamine residues in N-acetyl-beta-D-glucosaminides. (Gene Ontology, GO_0016231))
NSUN2, NSUN3, NSUN6, TRDMT1 (tRNA (cytidine-5-)-methyltransferase activity)
ACLY (ATP citrate synthase activity; Catalysis of the reaction: acetyl-CoA + ADP + H(+) + oxaloacetate + phosphate = ATP + citrate + CoA. (Gene Ontology, GO_0003878))
ACSL3, ACSL4, SLC27A4 (palmitoyl-CoA ligase activity)
APEX1, ENPP1, ENPP2, ENPP3 (phosphodiesterase I activity; Catalysis of the sequential hydrolytic removal of 5'-nucleotides from the 3'-hydroxy termini of 3'-hydroxy-terminated oligonucleotides. (Gene Ontology, GO_0004528))
ALOX5 (arachidonate 5-lipoxygenase activity; Catalysis of the reaction: arachidonate + O2 = (6E,8Z,11Z,14Z)-(5S)-5-hydroperoxycosa-6,8,11,14-tetraenoate. (Gene Ontology, GO_0004051))
HEMK1 (protein-(glutamine-N5) methyltransferase activity)
DPH6 (diphthine-ammonia ligase activity; Catalysis of the reaction: ATP + diphthine + NH(4)(+) = ADP + diphthamide + H(+) + phosphate. (Gene Ontology, GO_0017178))
FCER2 (low-affinity IgE receptor activity)
GNAI1, GNAO1 (G protein-coupled serotonin receptor binding)
SIRT1, SIRT7 (NAD-dependent protein-lysine depropionylase activity)
NAT8 (L-cysteine-S-conjugate N-acetyltransferase activity)
DPH7 (diphthine methylesterase activity)
NANOS1, NANOS2, NANOS3 (nitric-oxide synthase activity; Catalysis of the reaction: L-arginine + n NADPH + n H+ + m O2 = citrulline + nitric oxide + n NADP+. (Gene Ontology, GO_0004517))
EP300, KAT8 (protein propionyltransferase activity)
AK9, CMPK1, CMPK2 (UMP kinase activity; Catalysis of the reaction: ATP + UMP = ADP + UDP. (Gene Ontology, GO_0033862))
LEPROT (leptin receptor activity)
GFPT1, GFPT2 (glutamine-fructose-6-phosphate transaminase (isomerizing) activity; Catalysis of the reaction: beta-D-fructose 6-phosphate + L-glutamine = D-glucosamine 6-phosphate + L-glutamate. (Gene Ontology, GO_0004360))
F2R, GP1BA (proteinase-activated receptor activity)
AGK, SPHK1, SPHK2 (D-erythro-sphingosine kinase activity; Catalysis of the reaction: sphingosine + ATP = sphingosine 1-phosphate + ADP. (Gene Ontology, GO_0017050))
AMBP, CCDC144A (calcium oxalate binding; Interacting selectively and non-covalently with calcium oxalate, CaC2O4, a salt of oxalic acid. In animals, it may be excreted in urine or retained in the form of urinary calculi. (Gene Ontology, GO_0046904))
PLTP (diacylglyceride transfer activity)
RRM1, RRM2, RRM2B (ribonucleoside-diphosphate reductase activity)
IARS1, IARS2 (isoleucine-tRNA ligase activity; Catalysis of the reaction: L-isoleucine + ATP + tRNA(Ile) = L-isoleucyl-tRNA(Ile) + AMP + diphosphate + 2 H(+). (Gene Ontology, GO_0004822))

Collection: GO Molecular Function Annotations 2025
